Set: ercc1
Organism: Homo sapiens
Source: Harmonizome dataset GeneRIF Biological Term Annotations
Set type: biological term
Association: gene-biological term associations from literature-supported statements describing functions of genes
Measurement: association by literature curation
excision repair cross-complementation group 1. The product of this gene functions in the nucleotide excision repair pathway, and is required for the repair of DNA lesions such as those induced by UV light or formed by electrophilic compounds including cisplatin. The encoded protein forms a heterodimer with the XPF endonuclease (also known as ERCC4), and the heterodimeric endonuclease catalyzes the 5' incision in the process of excising the DNA lesion. The heterodimeric endonuclease is also involved in recombinational DNA repair and in the repair of inter-strand crosslinks. Mutations in this gene result in cerebrooculofacioskeletal syndrome, and polymorphisms that alter expression of this gene may play a role in carcinogenesis. Multiple transcript variants encoding different isoforms have been found for this gene. The last exon of this gene overlaps with the CD3e molecule, epsilon associated protein gene on the opposite strand. [provided by RefSeq, Oct 2009] (NCBI Entrez Gene Database, 2067)

Genes (58):
- ALK (ALK receptor tyrosine kinase)
- RASSF1 (Ras association domain family member 1)
- GSTP1 (glutathione S-transferase pi 1)
- ERCC3 (ERCC excision repair 3, TFIIH core complex helicase subunit)
- GSTT1 (glutathione S-transferase theta 1)
- FANCG (FA complementation group G)
- GLI1 (GLI family zinc finger 1)
- BAG1 (BAG cochaperone 1)
- RRM1 (ribonucleotide reductase catalytic subunit M1)
- TOP1 (DNA topoisomerase I)
- ERCC2 (ERCC excision repair 2, TFIIH core complex helicase subunit)
- LRP1 (LDL receptor related protein 1)
- ATM (ATM serine/threonine kinase)
- PARP1 (poly(ADP-ribose) polymerase 1)
- ERCC4 (ERCC excision repair 4, endonuclease catalytic subunit)
- PNPT1 (polyribonucleotide nucleotidyltransferase 1)
- CDA (cytidine deaminase)
- PTEN (phosphatase and tensin homolog)
- RPA1 (replication protein A1)
- BRCA1 (BRCA1 DNA repair associated)
- RRM2 (ribonucleotide reductase regulatory subunit M2)
- XRCC1 (X-ray repair cross complementing 1)
- FANCD2 (FA complementation group D2)
- EGFR (epidermal growth factor receptor)
- XPA (XPA, DNA damage recognition and repair factor)
- CHEK2 (checkpoint kinase 2)
- NR1H2 (nuclear receptor subfamily 1 group H member 2)
- PCNA (proliferating cell nuclear antigen)
- PMPCB (peptidase, mitochondrial processing subunit beta)
- FLT1 (fms related receptor tyrosine kinase 1)
- SNAI1 (snail family transcriptional repressor 1)
- APEX1 (apurinic/apyrimidinic endodeoxyribonuclease 1)
- MLH1 (mutL homolog 1)
- FAS (Fas cell surface death receptor)
- ERCC1 (ERCC excision repair 1, endonuclease non-catalytic subunit)
- GATA1 (GATA binding protein 1)
- TYMS (thymidylate synthetase)
- MAPK14 (mitogen-activated protein kinase 14)
- NME4 (NME/NM23 nucleoside diphosphate kinase 4)
- HMMR (hyaluronan mediated motility receptor)
- PRKCA (protein kinase C alpha)
- JUN (Jun proto-oncogene, AP-1 transcription factor subunit)
- OGG1 (8-oxoguanine DNA glycosylase)
- ILF3 (interleukin enhancer binding factor 3)
- FGFR2 (fibroblast growth factor receptor 2)
- TOP2A (DNA topoisomerase II alpha)
- MMS19 (MMS19 cytosolic iron-sulfur assembly component)
- POLR1H (RNA polymerase I subunit H)
- MAPK1 (mitogen-activated protein kinase 1)
- BSG (basigin (Ok blood group))
- EGF (epidermal growth factor)
- ABCB1 (ATP binding cassette subfamily B member 1)
- ERCC5 (ERCC excision repair 5, endonuclease)
- PPP1R13L (protein phosphatase 1 regulatory subunit 13 like)
- MAPK3 (mitogen-activated protein kinase 3)
- TUBB3 (tubulin beta 3 class III)
- NAT2 (N-acetyltransferase 2)
- STMN1 (stathmin 1)
